SLC39A8-CDG
Homo sapiens, GenCC gene-disease validity submissions

Identifier: MONDO:0014746

Genes (1):
- SLC39A8 (solute carrier family 39 member 8): strong (autosomal recessive, Labcorp Genetics (formerly Invitae)) PMID:1914797 PMID:22563477; supportive (autosomal recessive, Orphanet) PMID:26637978 PMID:26637979; strong (autosomal recessive, PanelApp Australia) PMID:26637978 PMID:26637979; definitive (autosomal recessive, G2P) PMID:26637978 PMID:26637979
